Organism: Homo sapiens
Source: DSigDB
Evidence: ChEMBL activity

Targets (5):
- CYP1A2 (cytochrome P450 family 1 subfamily A member 2)
- CYP2C9 (cytochrome P450 family 2 subfamily C member 9)
- NR1I3 (nuclear receptor subfamily 1 group I member 3)
- CYP2D6 (cytochrome P450 family 2 subfamily D member 6 (gene/pseudogene))
- CYP2C19 (cytochrome P450 family 2 subfamily C member 19)

Compound: ethinyl estradiol
